neuropeptide signaling pathway
Bos taurus, Gene Ontology annotations

A G protein-coupled receptor signaling pathway initiated by a neuropeptide binding to its receptor on the surface of a target cell, and ending with the regulation of a downstream cellular process.

Identifier: GO:0007218
Synonyms: neuropeptide signalling pathway
Parent terms: is a G protein-coupled receptor signaling pathway
Child terms with annotated genes: galanin-activated signaling pathway (1)
Aspect: biological process
Evidence codes: IBA biological aspect of ancestor; IDA direct assay; IEA electronic annotation; ISS sequence or structural similarity

Genes annotated directly (7):
- RAPGEF2 (Rap guanine nucleotide exchange factor 2): involved in, ISS
- QRFP (pyroglutamylated RFamide peptide): involved in, IBA; IEA; ISS
- GLRA1 (glycine receptor alpha 1): involved in, ISS; IEA
- AGRP (agouti related neuropeptide): involved in, IEA; ISS; IBA
- GLRB (glycine receptor beta): involved in, ISS; IEA
- ADCYAP1 (adenylate cyclase activating polypeptide 1): involved in, IDA PMID:23800469; IBA
- HCRTR1 (hypocretin receptor 1): involved in, ISS; IBA; IEA

Genes annotated directly: involved in, IBA (28):
SSTR1, GPR84, NPPB, OPRL1, PYY2, OPRK1, NTSR2, PYY, OPRM1, CRH, PPY, NPY1R, OPRD1, SSTR2, GAL, MCHR2, NPY, NPY4R, SSTR5, PRLHR, NMUR2, CCKBR, LTB4R, GPR149, GALR1,
NPBWR1, NPBWR2, UTS2R

Genes annotated directly: involved in, IEA; IBA (9):
- PDYN (prodynorphin)
- PNOC (prepronociceptin)
- NPFF (neuropeptide FF-amide peptide precursor)
- GRP (gastrin releasing peptide)
- PENK (proenkephalin)
- NPY2R (neuropeptide Y receptor Y2)
- NPVF (neuropeptide VF precursor)
- MCHR1 (melanin concentrating hormone receptor 1)
- NMB (neuromedin B)

Genes annotated directly: involved in, IEA (25):
- SCG5 (secretogranin V)
- NMBR (neuromedin B receptor)
- PTH2 (parathyroid hormone 2)
- MC1R (melanocortin 1 receptor)
- NPY5R (neuropeptide Y receptor Y5)
- NPSR1 (neuropeptide S receptor 1)
- GPR143 (G protein-coupled receptor 143)
- GPR139 (G protein-coupled receptor 139)
- MC5R (melanocortin 5 receptor)
- MC2R (melanocortin 2 receptor)
- A0AAF6YH10
- RELA (RELA proto-oncogene, NF-kB subunit)
- GALR2 (galanin receptor 2)
- GPR171 (G protein-coupled receptor 171)
- SORL1 (sortilin related receptor 1)
- GNAQ (G protein subunit alpha q)
- GRPR (gastrin releasing peptide receptor)
- NPS (neuropeptide S)
- PROKR2 (prokineticin receptor 2)
- HCRT (hypocretin neuropeptide precursor)
- GNAI1 (G protein subunit alpha i1)
- PROKR1 (prokineticin receptor 1)
- BRS3 (bombesin receptor subtype 3)
- MC4R (melanocortin 4 receptor)
- QRFPR (pyroglutamylated RFamide peptide receptor)

Genes annotated directly: involved in, IBA; IEA (8):
GPR83, HCRTR2, NMUR1, NPFFR1, NPFFR2, NPPA, NTS, NTSR1

Further genes annotated to more specific terms (1):
GALR3
